Organism: Mus musculus
Source: TransmiR v3, ChIP-seq

Level 1: binding at a predicted promoter (1):
mmu-mir-101c

Transcription factor: Naa10 (N(alpha)-acetyltransferase 10, NatA catalytic subunit)
